Set: Amelogenesis imperfecta
Species: Homo sapiens
Database: Enrichr library Rare Diseases GeneRIF Gene Lists
Set type: genes associated with a disease
Resource: https://www.ncbi.nlm.nih.gov/gene/about-generif

Genes (40):
BCOR, NF1, CKAP4, WNT10A, GPR68, ROGDI, FAM20C, ACP4, SACK1H, LTBP3, CDH1, ENAM, ARHGAP6, AMTN, HPX, LAMB3, ITGB6, TSPEAR, DSPP, CLDN16, TP63, PEX1, WDR72, STIM1, MSX1,
DLX3, SLC24A5, AMBN, SLC13A5, FAM20A, LAMA3, ODAPH, KLK4, AMELX, GALNT3, CNNM4, IQCB1, MMP20, PEX6, SLC24A4
